Organism: Homo sapiens
Source: ChEA3 tissue library, circulatory
Content: genes co-expressed with the factor in samples of this tissue

Co-expressed genes (300):
SPATA6, ZNF471, CLN5, NOPCHAP1, ZNF280D, NUDT16L2P, RPAP2, CCDC171, POU5F2, INTU, SSBP2, MIPOL1, NXNL2, POTEC, CCDC169, CYP46A1, SPTLC3, RCOR3, ZDHHC15, FRK, ATP9B, ZSCAN30, CCDC122, ARID1B, KPNA5,
UBN2, TRAPPC3L, ATP10B, FGF13, KIAA1328, TMEM182, FAM228B, RP11-749H20.3, DDHD1, ABO, TMEM45A, SPATA6L, POLR1HASP, FBXO15, ABCC9, HTN1, MBD5, GRIA1, ZBTB37, BLOC1S6, TAC4, NFIA, KLF8, AP002962.1, SCART1,
MTRFR, WDPCP, EFHC1, ANKLE1, KCNV1, ZNF37A, FAM241A, NEDD4, CYP4F11, TEX35, TPH2, ORC4, ZNF480, LECT2, N4BP2L2, CFAP69, SZT2, DIP2C-AS1, RP11-504P24.3, PGBD2, PRDM5, ACSM2A, EPPIN, CAPS2, ASB4,
FSIP2, ATP1A2, EBF1, ZBTB44, TPRXL, GALR1, PGM5, KCNT2, BMS1P1, EYS, TMEM212, PCDHA4, SRD5A1, NHLRC2, STK33, UTS2B, KANSL1L, ZNF529, PHC3, RP11-33B1.1, SHPRH, LNPEP, FCRL5, ZNF670-ZNF695, XRCC2,
MAGI2, RNPC3, ZNF154, IGFL4, TMC2, ZNF91, MKLN1, OPHN1, CYSLTR1, PURA, PPM1L, ZBTB20, LHFPL5, MUC20, B3GAT1, RDH16, ZNF233, EFCAB6, RP5-1021I20.4, ASTN2, RABGAP1L, CORIN, CCDC125, HIPK3, DPY19L2P2,
GS1-165B14.2, KIAA0825, CC2D2B, TIGD1, FAM47E, TBC1D8B, AC024560.3, ZC3H11D, ZNF680, RP11-536C10.3, GAB1, ZNF445, A2M, CD302, SHISA9, INO80D, BAZ2B, PIAS1, RP11-646I6.3, ADAM32, ABCA10, ERVW-1, RP11-1023L17.1, MLYCD, ZNF44,
TET1, ADAMTSL3, BEST3, TTC34, SERPINA10, DNM3, SFT2D2, STK3, ABCA6, ARHGEF9, FTO, VNN3P, IQCF3, SOX6, SYCP1, ZNF264, JAM2, PPM1A, SPEF2, TEX9, CARINH, ZNF235, RP4-809F4.1, CCDC144A, MPPED2,
CTD-2554C21.2, FOXN3, PUS7L, AC069063.2, CCDC148, ZNF546, SYN3, MORC4, RP11-47I22.4, MGAT4C, MAK, ZNF37BP, CCDC144BP, ZNF780B, UNC80, EIF4E3, AP3B2, SPARCL1, HEYL, RLIMP1, GOLGA2P5, AKR1B15, INPP4B, MTND4P32, LCLAT1,
CFLAR, SHC4, PCCA, NFX1, EFCAB13, CCDC30, STARD9, PARP15, LINC02898, ADH4, USF3, KMT2C, CDKL5, RP11-455G16.1, SGCD, LRRN3, POU2F1, RP3-415N12.1, GUCY1A2, ATF7IP, PTAR1, DELEC1, LRRTM2, DYNAP, ESR1,
CD36, RP11-453N18.1, CD180, NDUFAF4P4, ANKRD36BP2, UGT1A7, RPS4XP5, SMIM8, ALG10B, NPAP1, SHOC1, ODF2L, CYB5R5, OLA1P3, AC008072.1, ENPEP, RP11-22B10.3, FBXL4, MTND5P26, NRXN1, TAS2R13, LASP1NB, HTN3, HLF, BCO2,
TMEM229B, GPR52, PTEN, HELB, C4BPB, GOLGA8N, DPY19L2P1, CYB5R4, PPP1R12B, ZNF429, EFCAB3, TGFBR3, ZNF736, AL023806.1, ZNF506, ZEB2, TBC1D32, DLG2, AGO3, CTD-2311M21.2, FAM13C, B4GALNT2, DPY19L2, TLCD4, LOC100421166,
GPR155, PLEKHA5, ZNF347, SMAD2, PXDNL, RP11-153M7.3, RP11-9J18.1, FOXO3, ZNF75BP, SYNPO2, EPHX2, DRC8, MBNL3, SMG1, NLGN4X, SORCS1, L3MBTL1, PPP2R2B, ZNF441, AL354822.1, RP11-231N9.1, GLIPR1L2, ARHGEF6, PTGR2, ZC3H6

Transcription factor: SOX5 (SRY-box transcription factor 5)
